no adult cuticle
Caenorhabditis elegans, WormBase phenotype annotations

Adult animals lack the rigid external coating which is secreted by the hypodermis, seam and some interfacial epithelial cells (Wormatlas).

Identifier: WBPhenotype:0000428
Parent terms: is a no cuticle

Genes whose perturbation gives this phenotype (5):
- F59G1.10 (ncRNA): (allele) WB:WBVar00088774; (allele) WB:WBVar00143592
- F59G1.12 (ncRNA): (allele) WB:WBVar00143592
- F59G1.13 (ncRNA): (allele) WB:WBVar00143592
- F59G1.4 (LisH domain-containing protein;VQ domain-containing protein): (allele) WB:WBVar00088774; (allele) WB:WBVar00143592
- lin-4 (ncRNA): (allele) WB:WBVar00088774; (allele) WB:WBVar00143592
